Organism: Arabidopsis thaliana
Source: Plant Cistrome DAP-seq (O'Malley et al. 2016)
Assay: DAP-seq on native, methylated leaf genomic DNA
Peaks: 3476
Target rule: peak summit from 1,000 bp upstream to 200 bp downstream of the gene start

Genes with a peak near their start (940):
ABCA5, ABCC1, ABCG12, ABCG29, ABO6, ACC1, ACLA-3, ACR5, ADK2, AGL52, AGO4, AGP19, AGP6, AILP1, ALMT6, AO1, APG10, APG5, APG8H, APO3, APRR8, APT4, ARFA1B, ARPN, AT1G01500,
AT1G01840, AT1G02040, AT1G02260, AT1G02290, AT1G02300, AT1G02460, AT1G03620, AT1G04850, AT1G05577, AT1G05840, AT1G05960, AT1G06002, AT1G06510, AT1G06515, AT1G06590, AT1G06610, AT1G06620, AT1G07080, AT1G07440, AT1G08165, AT1G08270, AT1G08280, AT1G08580, AT1G09300, AT1G09370,
AT1G09400, AT1G09410, AT1G09470, AT1G09480, AT1G09650, AT1G10040, AT1G10120, AT1G10300, AT1G10588, AT1G11280, AT1G11850, AT1G11920, AT1G12540, AT1G13030, AT1G13040, AT1G13920, AT1G14518, AT1G15940, AT1G16020, AT1G16690, AT1G18410, AT1G18420, AT1G20670, AT1G20680, AT1G21065,
AT1G21510, AT1G21651, AT1G21660, AT1G22200, AT1G22970, AT1G23280, AT1G24160, AT1G24230, AT1G24240, AT1G24310, AT1G24390, AT1G24430, AT1G24560, AT1G25390, AT1G26170, AT1G27280, AT1G27385, AT1G27420, AT1G27435, AT1G27860, AT1G27900, AT1G28540, AT1G29450, AT1G30670, AT1G31370,
AT1G32020, AT1G32290, AT1G32570, AT1G34110, AT1G35630, AT1G45010, AT1G45234, AT1G45236, AT1G47389, AT1G47390, AT1G47485, AT1G49015, AT1G49650, AT1G49940, AT1G50580, AT1G51320, AT1G51745, AT1G52560, AT1G52680, AT1G53120, AT1G53410, AT1G53785, AT1G54020, AT1G54790, AT1G56090,
AT1G57580, AT1G57775, AT1G57906, AT1G60460, AT1G61020, AT1G61060, AT1G61670, AT1G63080, AT1G63190, AT1G63240, AT1G64563, AT1G65032, AT1G65810, AT1G66130, AT1G67148, AT1G67400, AT1G67650, AT1G67850, AT1G68630, AT1G68907, AT1G69000, AT1G69290, AT1G70350, AT1G70360, AT1G71780,
AT1G75290, AT1G75670, AT1G76800, AT1G76954, AT1G77540, AT1G77746, AT1G78720, AT1G78750, AT1G78810, AT1G79470, AT1G79660, AT1G80880, AT2G01010, AT2G01023, AT2G02050, AT2G04860, AT2G05500, AT2G05970, AT2G07213, AT2G10940, AT2G13950, AT2G15780, AT2G16225, AT2G16535, AT2G16880,
AT2G16881, AT2G18190, AT2G18860, AT2G19390, AT2G19540, AT2G19582, AT2G20550, AT2G20870, AT2G23067, AT2G24170, AT2G24300, AT2G24310, AT2G24615, AT2G25605, AT2G25830, AT2G25890, AT2G27402, AT2G27630, AT2G27775, AT2G27790, AT2G28510, AT2G28605, AT2G28671, AT2G28720, AT2G29452,
AT2G29710, AT2G30120, AT2G32190, AT2G32820, AT2G33370, AT2G34010, AT2G34150, AT2G34585, AT2G35215, AT2G35744, AT2G35747, AT2G35920, AT2G36580, AT2G37070, AT2G37362, AT2G37435, AT2G37510, AT2G37730, AT2G38330, AT2G38544, AT2G38550, AT2G39160, AT2G39960, AT2G40390, AT2G40720,
AT2G41342, AT2G41890, AT2G41930, AT2G41980, AT2G42640, AT2G42650, AT2G42930, AT2G43270, AT2G43320, AT2G43745, AT2G43760, AT2G43860, AT2G44830, AT2G44925, AT2G45161, AT2G45340, AT2G46060, AT2G46190, AT2G46420, AT2G46490, AT2G47480, AT2G47485, AT3G01760, AT3G01960, AT3G02010,
AT3G02330, AT3G02530, AT3G03940, AT3G04040, AT3G04170, AT3G04180, AT3G04550, AT3G04750, AT3G04850, AT3G05160, AT3G05170, AT3G05230, AT3G05940, AT3G06125, AT3G06700, AT3G07290, AT3G07522, AT3G07640, AT3G07730, AT3G07830, AT3G07920, AT3G08660, AT3G08943, AT3G10210, AT3G10890,
AT3G10974, AT3G10980, AT3G11150, AT3G11405, AT3G11591, AT3G11950, AT3G11960, AT3G12340, AT3G13677, AT3G13740, AT3G13857, AT3G14100, AT3G14200, AT3G14830, AT3G15010, AT3G15357, AT3G15470, AT3G15630, AT3G15640, AT3G15720, AT3G15750, AT3G16060, AT3G16175, AT3G18870, AT3G18880,
AT3G19910, AT3G19920, AT3G20010, AT3G20200, AT3G20730, AT3G21290, AT3G21371, AT3G21380, AT3G21950, AT3G22410, AT3G22450, AT3G23480, AT3G24040, AT3G24612, AT3G24614, AT3G24615, AT3G24715, AT3G25014, AT3G25715, AT3G26240, AT3G26250, AT3G26460, AT3G27027, AT3G27050, AT3G27328,
AT3G28270, AT3G28520, AT3G28610, AT3G28760, AT3G28780, AT3G28810, AT3G29740, AT3G41761, AT3G42660, AT3G43420, AT3G43430, AT3G44006, AT3G44740, AT3G44784, AT3G44800, AT3G44980, AT3G45040, AT3G45390, AT3G45690, AT3G45720, AT3G45770, AT3G45830, AT3G46810, AT3G48030, AT3G48550,
AT3G49051, AT3G49950, AT3G50290, AT3G50400, AT3G51075, AT3G51130, AT3G54440, AT3G54790, AT3G54800, AT3G55520, AT3G56180, AT3G56260, AT3G56470, AT3G56610, AT3G57070, AT3G57480, AT3G57540, AT3G57830, AT3G58050, AT3G58060, AT3G58270, AT3G58390, AT3G58610, AT3G58700, AT3G58820,
AT3G59800, AT3G60328, AT3G60670, AT3G61117, AT3G61160, AT3G61198, AT3G61360, AT3G62245, AT3G62360, AT3G63233, AT4G00780, AT4G01200, AT4G01290, AT4G01355, AT4G01780, AT4G02140, AT4G02400, AT4G03500, AT4G04090, AT4G04315, AT4G05460, AT4G05630, AT4G07965, AT4G08210, AT4G09810,
AT4G10430, AT4G11393, AT4G11810, AT4G11985, AT4G12050, AT4G12617, AT4G13710, AT4G13918, AT4G14090, AT4G14096, AT4G14520, AT4G14600, AT4G14819, AT4G15030, AT4G15150, AT4G15710, AT4G15955, AT4G16710, AT4G17215, AT4G17540, AT4G17590, AT4G17940, AT4G18300, AT4G18335, AT4G18450,
AT4G18840, AT4G19950, AT4G20095, AT4G20250, AT4G21902, AT4G22305, AT4G23590, AT4G23680, AT4G23720, AT4G23950, AT4G25890, AT4G25900, AT4G26542, AT4G26830, AT4G26980, AT4G27610, AT4G27657, AT4G28420, AT4G28990, AT4G30410, AT4G30840, AT4G31260, AT4G31265, AT4G31355, AT4G31398,
AT4G31408, AT4G31410, AT4G31890, AT4G32000, AT4G32342, AT4G32350, AT4G32370, AT4G32560, AT4G32950, AT4G33040, AT4G33080, AT4G33390, AT4G33800, AT4G33820, AT4G34290, AT4G34380, AT4G34840, AT4G34950, AT4G35263, AT4G35270, AT4G37895, AT4G39170, AT4G39675, AT5G01740, AT5G01790,
AT5G01800, AT5G01870, AT5G02440, AT5G02830, AT5G02910, AT5G02970, AT5G04000, AT5G04380, AT5G04700, AT5G06010, AT5G06330, AT5G06750, AT5G08415, AT5G09300, AT5G09345, AT5G09500, AT5G09760, AT5G09910, AT5G10110, AT5G10120, AT5G10460, AT5G10660, AT5G11880, AT5G12420, AT5G12930,
AT5G13400, AT5G13440, AT5G13610, AT5G15010, AT5G16090, AT5G16520, AT5G16550, AT5G17140, AT5G17150, AT5G17580, AT5G17900, AT5G18090, AT5G18362, AT5G18420, AT5G18990, AT5G19510, AT5G19570, AT5G21080, AT5G21090, AT5G22020, AT5G22340, AT5G22450, AT5G22480, AT5G23490, AT5G23535,
AT5G24510, AT5G24610, AT5G24710, AT5G25265, AT5G25330, AT5G25530, AT5G25625, AT5G25630, AT5G26130, AT5G26160, AT5G26830, AT5G26970, AT5G27370, AT5G27850, AT5G28821, AT5G33390, AT5G35430, AT5G36980, AT5G37485, AT5G38990, AT5G39785, AT5G40270, AT5G40300, AT5G40540, AT5G41050,
AT5G41060, AT5G41270, AT5G42050, AT5G42440, AT5G43570, AT5G45560, AT5G46010, AT5G46890, AT5G46970, AT5G47310, AT5G47455, AT5G47980, AT5G48655, AT5G48790, AT5G49040, AT5G49050, AT5G49060, AT5G49140, AT5G49152, AT5G49170, AT5G49180, AT5G49350, AT5G49390, AT5G49420, AT5G49900,
AT5G49950, AT5G50060, AT5G50130, AT5G51055, AT5G51590, AT5G51730, AT5G51780, AT5G51890, AT5G51970, AT5G52130, AT5G52430, AT5G52890, AT5G52970, AT5G53050, AT5G53310, AT5G53440, AT5G54095, AT5G54145, AT5G54540, AT5G54890, AT5G54930, AT5G55980, AT5G57730, AT5G59130, AT5G59270,
AT5G59660, AT5G59840, AT5G60350, AT5G61360, AT5G61630, AT5G61910, AT5G61920, AT5G61940, AT5G63370, AT5G63380, AT5G63390, AT5G63550, AT5G63680, AT5G64870, AT5G64880, AT5G65650, AT5G66260, AT5G66430, AT5G66470, AT5G67090, AT5G67410, AT5G67411, ATA1, ATARD2, ATC,
ATCTH, ATGA2OX1, ATPMEPCRC, ATS1, ATSRL1, ATSTE24, AUR2, BBX17, BCA6, BGLU45, BIM2, BPM5, BRCA1, CBSX5, CCT, CDG1, CER1, CFM3B, CID5, CIPK23, CIPK25, ckl10, CKS2, CKX3, CLPC1,
COX10, CPB, CPC, CRK25, CRK7, CRT1b, CSLA03, CSLC12, CUL3B, CXE18, CYCD3;1, CYCP4;1, CYCP4;3, CYP71A21, CYP86A1, CYP96A2, CYSD1, DAF1, DAU1, DEG5, DET1, dNK, DRIP1, DSK2, DUO3,
DYW1, EDF3, EDM2, EDR2, EGL3, EICBP.B, EIP9, emb2386, EMB269, emb2737, EMB2758, EMB2804, ENODL21, EPF1, EX2, EXO70D3, EXPA15, FASS, FdC1, FER2, FIB, FIS1B, FRA8, FRO6, FTSH12,
FUG1, FZF, GATA6, GAUT2, GAUT6, GC4, GEX2, GGR, GH9B6, GLR1.3, GLR1.4, GolS1, GOX3, GRF2, GRF4, GRF6, GRF9, GRP17, GSL04, GSTU5, GT13, GulLO1, GulLO7, HA7, HAM1,
HB20, HBP1, HDA3, HEC1, HEC3, HIPP27, HIS1-3, HTB2, IAA19, ICU2, IDH1, ILP1, IMPA-9, INDH, INT1, IQD25, IQD30, iqd8, IRX14, KT5, LACS3, LARP6c, LAZ5, LBD2, LBD9,
LCL1, LCR15, LCR45, LCR60, LEA7, LEP, LHCB4.1, LOX6, LPA3, LPP3, LTI30, LTO1, MAKR6, MAP70-5, MBP2, MCM3, MDAR4, MED32, MEE5, MEE53, MEF18, MEF8, MEMB11, MFDX2, MIR157c,
MIR161, MIR166e, MIR420, MIR778, MIR822, MIR852, MIZ1, MLO8, MLP168, MOM, MRL1, MRLK, MSI3, MUR1, MYB111, MYB4, MYB41, MYB52, MYB55, MYB68, MYB84, MYB87, MYBL2, NAC019, NAC053,
NAC057, NAC061, NADP-ME2, NAT8, NdhM, NET1D, NF-YC12, NFD2, NTRC, NUDX27, NVL, OASA1, OFP1, ORG1, ORG4, OVA2, p24beta2, PAL1, PAP1, PBA1, PBC2, PDF1.3, PDF1B, PDIL2-3, PDLP1,
PEPKR1, PEX11C, PFK6, PGK, Phox3, PID, PIL5, PIP5K9, PIRL4, PIRL9, PKS2, PLP6, PLSP1, POR, PP2-B11, PPD6, PR4, PRA1.G2, PRE1, PRE5, PROPEP6, PRORP3, PRPL28, PRR3, PRXIIF,
PTAC18, PUB29, PUB49, PUB8, PUM18, PUM5, RABE1b, RAD23B, RALFL20, RAN1, RANGAP2, RBL13, RBP47C', RCF3, REV7, RGF6, RGL3, RGTA1, RH39, RHA2A, RLK902, RLP14, RLP54, ROC3, ROPGEF1,
ROPGEF14, RP1, RPA2, RPF1, RPL27AB, RPN12b, RPN1A, RRP45a, RS2Z33, RTFL2, RTM3, SAL1, SAUR9, SECA2, SEN1, SEOR1, SIS, sks3, SMC5, SMG7, SNC4, SPP1, SRO3, SRS4, SUMO1,
SUS5, SUVR2, SWEET2, TAF15, TAS1A, TASIR-ARF, TFIIIA, TFL1, TGA6, TI2, TIP2;3, TMT2, TNO1, TPPC, TRFL2, TSF, TSK, U2A', U6-26, UBC22, UBP23, UBP3, UBQ5, UGT76B1, UGT76E1,
UPS1, URE, URH1, VAMP713, VDAC2, VGT1, VSR7, WIP3, WIP4, WPP2, WRKY34, WRKY62, WRKY9, XTH2, XTH21

Regulon: WIP5 binding targets
Family: C2H2
Product: WIP domain protein 5
GEO sample: GSM1925257
